Organism: Homo sapiens
Source: Alliance of Genome Resources disease annotations
Further genes annotated only to more specific terms: 1029
Evidence codes: IAGP association of genotype and phenotype; IEA electronic annotation; IEP expression pattern; IMP mutant phenotype

Associated genes (31):
- CASP9 (caspase 9): marker via orthology, IEA based on Casp9 (Rno)
- NTRK2 (neurotrophic receptor tyrosine kinase 2): implicated via orthology, IEA based on Ntrk2 (Rno)
- CXCL1 (C-X-C motif chemokine ligand 1): marker via orthology, IEA based on Cxcl1 (Rno)
- GCH1 (GTP cyclohydrolase 1): marker via orthology, IEA based on Gch1 (Rno)
- ICAM1 (intercellular adhesion molecule 1): marker via orthology, IEA based on Icam1 (Rno)
- CXCL3 (C-X-C motif chemokine ligand 3): marker via orthology, IEA based on Cxcl1 (Rno)
- PTGER4 (prostaglandin E receptor 4): implicated via orthology, IEA based on Ptger4 (Rno)
- NOS3 (nitric oxide synthase 3): implicated via orthology, IEA based on Nos3 (Rno)
- PTGER3 (prostaglandin E receptor 3): implicated via orthology, IEA based on Ptger3 (Rno)
- CTLA4 (cytotoxic T-lymphocyte associated protein 4): implicated, IMP PMID:16710025
- MPO (myeloperoxidase): marker via orthology, IEA based on Mpo (Rno)
- IL1A (interleukin 1 alpha): marker via orthology, IEA based on Il1a (Rno)
- APC (APC regulator of Wnt signaling pathway): implicated via orthology, IEA based on Apc (Rno)
- BMPR1A (bone morphogenetic protein receptor type 1A): implicated, IAGP PMID:16685657; IAGP PMID:11381269; IAGP PMID:16525031
- CXCL2 (C-X-C motif chemokine ligand 2): marker via orthology, IEA based on Cxcl1 (Rno)
- ITGB2 (integrin subunit beta 2): implicated, IAGP PMID:18675632
- CASP3 (caspase 3): marker via orthology, IEA based on Casp3 (Rno)
- IL17F (interleukin 17F): marker via orthology, IEA based on Il17f (Rno)
- MED24 (mediator complex subunit 24): implicated via orthology, IEA based on med24 (Dre)
- SLC10A2 (solute carrier family 10 member 2): implicated, IAGP PMID:9109432
- IL1B (interleukin 1 beta): marker via orthology, IEA based on Il1b (Rno)
- MUC2 (mucin 2, oligomeric mucus/gel-forming): implicated via orthology, IEA based on Muc2 (Rno)
- NOD2 (nucleotide binding oligomerization domain containing 2): implicated, IAGP PMID:20646002
- NLRC4 (NLR family CARD domain containing 4): implicated, IAGP
- IL5 (interleukin 5): marker, IEP PMID:15534922
- BAX (BCL2 associated X, apoptosis regulator): marker via orthology, IEA based on Bax (Rno)
- SOD2 (superoxide dismutase 2): implicated via orthology, IEA based on Sod2 (Rno)
- ARG1 (arginase 1): marker via orthology, IEA based on Arg1 (Rno)
- BDNF (brain derived neurotrophic factor): implicated via orthology, IEA based on Bdnf (Rno)
- BCL2 (BCL2 apoptosis regulator): implicated via orthology, IEA based on Bcl2 (Rno)
- KLKB1 (kallikrein B1): marker via orthology, IEA based on Klkb1 (Rno)

Disease: intestinal disease
A gastrointestinal system disease that is located in the intestine.
Identifier: DOID:5295
Synonyms: intestinal diseases
Parent terms: is a gastrointestinal system disease
Child terms with annotated genes: inflammatory bowel disease (231); intestinal schistosomiasis (7); sitosterolemia (2); enterokinase deficiency (1); intestinal atresia (14); short bowel syndrome (4); protein-losing enteropathy (1); rectal disease (632); mesenteric vascular occlusion (2); cecal disease (2); Peutz-Jeghers syndrome (1); duodenum disease (73); colonic disease (716); Cronkhite-Canada syndrome (31); diverticulitis (3); intestinal obstruction (121); Whipple disease (1); Ileal Diseases (4); Intestinal Neoplasms (562); Enterocolitis (28); Parasitic Intestinal Diseases (1); Malabsorption Syndromes (64); Enteritis (6); bowel dysfunction (6)
